Organism: Homo sapiens
Source: Enrichr library DisGeNET
Set type: genes associated with a disease
Resource: https://www.disgenet.org

Genes (135):
ABCA4, ABCB11, ABCB4, ABCC2, ABCC3, ABCG5, ABCG8, ACAT2, ADCYAP1, ADRB3, AICDA, AIRE, ALDOA, ANK1, APEX1, APOB, APOBEC1, APOC1, APOE, AR, ASPG, ATP11A, BAZ2B, BLVRA, BPGM,
CA10, CCK, CDHR5, CDK4, CDX2, CETP, CLDN2, CLIC1, CXCL16, CXCR2, CYP17A1, CYP1A1, CYP27A1, CYP7A1, CYP8B1, DACH1, DDX53, DMPK, ESR1, ESR2, FABP6, FECH, FEN1, FLVCR2, FRMD4A,
G6PD, GCGR, GCKR, GGTLC1, GNA14, GNE, GPER1, GUSB, GUSBP11, HBA1, HBA2, HBB, HK1, HMCN1, HMOX1, HNF4A, IL18, L3MBTL4, LDLR, LOC102724197, LRPAP1, MBNL1, MECP2, MICA, MIR210,
MIR3667HG, MMP2, MMP9, MUC1, MUC2, MUC5AC, MYO10, MYPN, NAT2, NOS2, NPC1L1, NR1H3, NR1H4, OGG1, PART1, PCSK9, PEX19, PFKM, PKLR, PLA2G10, PLA2G2A, PNPLA3, PPARG, PPARGC1A, PPARGC1B,
PTGS2, RBP4, RNASEL, S100A8, SEC23B, SGCZ, SH2D4B, SLC10A2, SLC11A1, SLC51B, SLCO1A2, SLCO1B1, ST8SIA4, STX12, SULT2A1, TANC1, TBX1, TLR4, TMEM114, TNC, TPI1, UGT1A, UGT1A1, UGT1A10, UGT1A3,
UGT1A4, UGT1A5, UGT1A6, UGT1A7, UGT1A8, UGT1A9, UROS, VEGFA, XPC, XRCC1

Set: Cholelithiasis
